GO term: presynaptic active zone membrane
Species: Caenorhabditis elegans
Database: Gene Ontology annotations
Description: The membrane portion of the presynaptic active zone; it is the site where docking and fusion of synaptic vesicles occurs for the release of neurotransmitters.
Identifier: GO:0048787
Synonyms: active zone plasma membrane; active zone pre-synaptic plasma membrane; active zone presynaptic plasma membrane; pre-synaptic active zone membrane
Parent terms: is a synaptic membrane; part of presynaptic membrane; part of presynaptic active zone
Aspect: cellular component
Evidence codes: IBA biological aspect of ancestor

Genes annotated directly (2):
- bam-2 (Neurexin-related protein bam-2): is active in, IBA
- nrx-1 (Neurexin-3-beta): is active in, IBA
